Relations of Homo sapiens CCDC174 in curated interaction databases, through Pathway Commons

CCDC174 interacts with ADIPOR2 (BioGRID) [PMID 35993436]; ALOX5 (IntAct/BioGRID) [PMID 32296183]; AMY1A (BioGRID) [PMID 33961781]; AMY1B (BioGRID) [PMID 33961781]; AMY1C (BioGRID) [PMID 33961781]; BPIFA2 (BioGRID) [PMID 33961781]; CERK (IntAct/BioGRID) [PMID 26496610]; COIL (BioGRID) [PMID 34079125]; CST2 (BioGRID) [PMID 33961781]; EIF4A3 (IntAct/BioGRID/HPRD) [PMID 16189514, 29395067, 32296183, 35271311]; FLII (BioGRID) [PMID 33961781]; GSK3A (IntAct/BioGRID) [PMID 30824926]; HDAC2 (BioGRID) [PMID 30737378]; KLC3 (IntAct/BioGRID) [PMID 26496610]; KLF16 (IntAct/BioGRID) [PMID 35140242]; LZIC (BioGRID) [PMID 35831314]; MYC (BioGRID) [PMID 30415952]; MYH13 (IntAct/BioGRID) [PMID 26496610]; NAA10 (IntAct/BioGRID) [PMID 32296183]; PSMD14 (BioGRID) [PMID 30745168]; RIGI (BioGRID) [PMID 32513696]; RNF168 (IntAct/BioGRID) [PMID 26496610]; SAV1 (BioGRID) [PMID 33961781]; SMC6 (IntAct/BioGRID) [PMID 26496610]; STK3 (BioGRID) [PMID 33961781].
CCDC174 interacts with STK4 (BioGRID) [PMID 33961781]; TRIM25 (BioGRID) [PMID 29117863]; XPO1 (BioGRID) [PMID 26673895]; ZG16B (BioGRID) [PMID 33961781]; ZRANB1 (BioGRID) [PMID 35944360]; ZWINT (IntAct/BioGRID) [PMID 26496610].